# PMC6663662-NIHMS1512784-supplement-Sup Table 1.xlsx-Primary Screen Up Hits-Gene Name

Organism: Homo sapiens
Source: Enrichr library Rummagene signatures
Set type: gene sets mined from supplementary tables of open-access papers
Resource: https://rummagene.com/

Labelled up (136):
- ACVR1C (activin A receptor type 1C)
- ACVR2A (activin A receptor type 2A)
- ACVRL1 (activin A receptor like type 1)
- ADCK1 (aarF domain containing kinase 1)
- AK1 (adenylate kinase 1)
- AK5 (adenylate kinase 5)
- AMHR2 (anti-Mullerian hormone receptor type 2)
- AURKC (aurora kinase C)
- BMPR1A (bone morphogenetic protein receptor type 1A)
- BMPR1B (bone morphogenetic protein receptor type 1B)
- BMPR2 (bone morphogenetic protein receptor type 2)
- BRD3 (bromodomain containing 3)
- CALM2 (calmodulin 2)
- CAMK1 (calcium/calmodulin dependent protein kinase I)
- CAMK1D (calcium/calmodulin dependent protein kinase ID)
- CAMK2G (calcium/calmodulin dependent protein kinase II gamma)
- CDK11A (cyclin dependent kinase 11A)
- CDK11B (cyclin dependent kinase 11B)
- CDK15 (cyclin dependent kinase 15)
- CDK16 (cyclin dependent kinase 16)
- CDK3 (cyclin dependent kinase 3)
- CDK5 (cyclin dependent kinase 5)
- CDK9 (cyclin dependent kinase 9)
- CDKL4 (cyclin dependent kinase like 4)
- CDKL5 (cyclin dependent kinase like 5)
- CKM (creatine kinase, M-type)
- CLK1 (CDC like kinase 1)
- CMPK1 (cytidine/uridine monophosphate kinase 1)
- COQ8A (coenzyme Q8A)
- CRKL (CRK like proto-oncogene, adaptor protein)
- CSNK1A1 (casein kinase 1 alpha 1)
- CSNK2A1 (casein kinase 2 alpha 1)
- CSNK2A2 (casein kinase 2 alpha 2)
- CSNK2A3 (casein kinase 2 alpha 3)
- DGKA (diacylglycerol kinase alpha)
- DGKB (diacylglycerol kinase beta)
- DGKD (diacylglycerol kinase delta)
- DGKG (diacylglycerol kinase gamma)
- DGKH (diacylglycerol kinase eta)
- DGKQ (diacylglycerol kinase theta)
- DGKZ (diacylglycerol kinase zeta)
- DLG1 (discs large MAGUK scaffold protein 1)
- DLG4 (discs large MAGUK scaffold protein 4)
- DTYMK (deoxythymidylate kinase)
- DYRK1A (dual specificity tyrosine phosphorylation regulated kinase 1A)
- EEF2K (eukaryotic elongation factor 2 kinase)
- EIF2AK3 (eukaryotic translation initiation factor 2 alpha kinase 3)
- EPHA10 (EPH receptor A10)
- EPHA3 (EPH receptor A3)
- EPHA8 (EPH receptor A8)
- ERBB4 (erb-b2 receptor tyrosine kinase 4)
- FCSK (fucose kinase)
- FER (FER tyrosine kinase)
- FGFRL1 (fibroblast growth factor receptor like 1)
- GK2 (glycerol kinase 2)
- GNE (glucosamine (UDP-N-acetyl)-2-epimerase/N-acetylmannosamine kinase)
- GSK3A (glycogen synthase kinase 3 alpha)
- HK2 (hexokinase 2)
- HK3 (hexokinase 3)
- IGF1R (insulin like growth factor 1 receptor)
- ILK (integrin linked kinase)
- IPMK (inositol polyphosphate multikinase)
- IRAK1 (interleukin 1 receptor associated kinase 1)
- ITPK1 (inositol-tetrakisphosphate 1-kinase)
- KIT (KIT proto-oncogene, receptor tyrosine kinase)
- LATS1 (large tumor suppressor kinase 1)
- LCK (LCK proto-oncogene, Src family tyrosine kinase)
- LIMK2 (LIM domain kinase 2)
- LMTK1 (lemur tail kinase 1)
- LMTK3 (lemur tail kinase 3)
- LTK (leukocyte receptor tyrosine kinase)
- MAP2K1 (mitogen-activated protein kinase kinase 1)
- MAP2K3 (mitogen-activated protein kinase kinase 3)
- MAP2K4 (mitogen-activated protein kinase kinase 4)
- MAP3K12 (mitogen-activated protein kinase kinase kinase 12)
- MAP3K14 (mitogen-activated protein kinase kinase kinase 14)
- MAP3K2 (mitogen-activated protein kinase kinase kinase 2)
- MAP3K4 (mitogen-activated protein kinase kinase kinase 4)
- MAP3K7 (mitogen-activated protein kinase kinase kinase 7)
- MAP3K9 (mitogen-activated protein kinase kinase kinase 9)
- MAP4K2 (mitogen-activated protein kinase kinase kinase kinase 2)
- MAP4K5 (mitogen-activated protein kinase kinase kinase kinase 5)
- MAPK1 (mitogen-activated protein kinase 1)
- MAPK10 (mitogen-activated protein kinase 10)
- MAPK3 (mitogen-activated protein kinase 3)
- MAPKAPK5 (MAPK activated protein kinase 5)
- MERTK (MER proto-oncogene, tyrosine kinase)
- MINK1 (misshapen like kinase 1)
- MPP2 (MAGUK p55 scaffold protein 2)
- MPP3 (MAGUK p55 scaffold protein 3)
- NADK (NAD kinase)
- NME1-NME2 (NME1-NME2 readthrough)
- NME2 (NME/NM23 nucleoside diphosphate kinase 2)
- NME2P1 (NME2 pseudogene 1)
- NPR2 (natriuretic peptide receptor 2)
- PAK1 (p21 (RAC1) activated kinase 1)
- PAK2 (p21 (RAC1) activated kinase 2)
- PDGFRL (platelet derived growth factor receptor like)
- PFKFB1 (6-phosphofructo-2-kinase/fructose-2,6-biphosphatase 1)
- PFKM (phosphofructokinase, muscle)
- PFKP (phosphofructokinase, platelet)
- PGK1 (phosphoglycerate kinase 1)
- PHKA1 (phosphorylase kinase regulatory subunit alpha 1)
- PIK3CB (phosphatidylinositol-4,5-bisphosphate 3-kinase catalytic subunit beta)
- PIM1 (Pim-1 proto-oncogene, serine/threonine kinase)
- PIP4K2A (phosphatidylinositol-5-phosphate 4-kinase type 2 alpha)
- PIP5K1B (phosphatidylinositol-4-phosphate 5-kinase type 1 beta)
- PKN2 (protein kinase N2)
- PKN3 (protein kinase N3)
- PMVK (phosphomevalonate kinase)
- PRKACA (protein kinase cAMP-activated catalytic subunit alpha)
- PTK7 (protein tyrosine kinase 7 (inactive))
- RAF1 (Raf-1 proto-oncogene, serine/threonine kinase)
- RBKS (ribokinase)
- RFK (riboflavin kinase)
- RIPK3 (receptor interacting serine/threonine kinase 3)
- RPS6KA3 (ribosomal protein S6 kinase A3)
- SCYL3 (SCY1 like pseudokinase 3)
- SEPHS2 (selenophosphate synthetase 2)
- SGK1 (serum/glucocorticoid regulated kinase 1)
- SKAP2 (src kinase associated phosphoprotein 2)
- SMG1 (SMG1 nonsense mediated mRNA decay associated PI3K related kinase)
- SPHK2 (sphingosine kinase 2)
- SRPK2 (SRSF protein kinase 2)
- STK24 (serine/threonine kinase 24)
- STK25 (serine/threonine kinase 25)
- STK26 (serine/threonine kinase 26)
- STK31 (serine/threonine kinase 31)
- STK32A (serine/threonine kinase 32A)
- STK39 (serine/threonine kinase 39)
- TRIB2 (tribbles pseudokinase 2)
- UCK1 (uridine-cytidine kinase 1)
- UCK2 (uridine-cytidine kinase 2)
- ULK1 (unc-51 like autophagy activating kinase 1)
- ULK2 (unc-51 like autophagy activating kinase 2)
- ULK4 (unc-51 like kinase 4)

Study: PMC6663662
